Hazara virus (isolate JC280): curated Gene Ontology annotations
Source: UniProt-GOA
Evidence codes: ISS sequence or structural similarity

host cell Golgi membrane (cellular component, GO:0044178)
- GP (Envelopment polyprotein): located in, ISS

host cell endoplasmic reticulum membrane (cellular component, GO:0044167)
- GP: located in, ISS

virion membrane (cellular component, GO:0055036)
- GP: located in, ISS
